Organism: Homo sapiens
Source: Harmonizome dataset DisGeNET Gene-Disease Associations
Set type: disease
Association: gene-disease associations curated from genetic association studies
Measurement: genetic association by data aggregation from genome-wide association and other genetic association studies

Genes (7):
- DKK1 (dickkopf Wnt signaling pathway inhibitor 1)
- FGFR3 (fibroblast growth factor receptor 3)
- NF2 (NF2, moesin-ezrin-radixin like (MERLIN) tumor suppressor)
- PDGFB (platelet derived growth factor subunit B)
- SMARCB1 (SWI/SNF related BAF chromatin remodeling complex subunit B1)
- SUFU (SUFU negative regulator of hedgehog signaling)
- TNFRSF11A (TNF receptor superfamily member 11a)

Gene list: Posterior Fossa Compression Syndrome
Link: https://www.disgenet.org/browser/0/1/0/C0270680
